REMIFENTANIL
Homo sapiens, Probes & Drugs

Targets (4):
- OPRD1 (opioid receptor delta 1): agonist
- OPRM1 (opioid receptor mu 1): agonist; biochemical pActivity 9.22; drug target
- CACNA1C (calcium voltage-gated channel subunit alpha1 C): cellular pActivity 4.41
- OPRK1 (opioid receptor kappa 1): agonist
